Organism: Rattus norvegicus
Source: miEAA, GO Annotations indirect mature

microRNAs (1):
- rno-miR-124-3p

microRNA set: phagocytosis, engulfment (GO:0006911)
